POLR3A
Homo sapiens, Enrichr library Transcription Factor PPIs

Set type: proteins that physically interact with the named protein or belong to its complex

Genes (27):
- CHM (CHM Rab escort protein)
- CRCP (CGRP receptor component)
- EWSR1 (EWS RNA binding protein 1)
- GPN1 (GPN-loop GTPase 1)
- GTF2B (general transcription factor IIB)
- IKBKG (inhibitor of nuclear factor kappa B kinase regulatory subunit gamma)
- MYC (MYC proto-oncogene, bHLH transcription factor)
- NEDD4 (NEDD4 E3 ubiquitin protein ligase)
- PCBD1 (pterin-4 alpha-carbinolamine dehydratase 1)
- PKP2 (plakophilin 2)
- POLR1A (RNA polymerase I subunit A)
- POLR1C (RNA polymerase I and III subunit C)
- POLR1D (RNA polymerase I and III subunit D)
- POLR2E (RNA polymerase II, I and III subunit E)
- POLR2H (RNA polymerase II, I and III subunit H)
- POLR3B (RNA polymerase III subunit B)
- POLR3C (RNA polymerase III subunit C)
- POLR3D (RNA polymerase III subunit D)
- POLR3F (RNA polymerase III subunit F)
- POLR3H (RNA polymerase III subunit H)
- RAE1 (ribonucleic acid export 1)
- RPAP1 (RNA polymerase II associated protein 1)
- RPAP2 (RNA polymerase II associated protein 2)
- RPAP3 (RNA polymerase II associated protein 3)
- SMARCA5 (SNF2 related chromatin remodeling ATPase 5)
- UBC (ubiquitin C)
- VPS18 (VPS18 core subunit of CORVET and HOPS complexes)
